MAFA-AS1
Homo sapiens, Enrichr library lncHUB lncRNA Co-Expression

Set type: genes whose expression correlates most with the named gene across public RNA-seq samples
Resource: https://amp.pharm.mssm.edu/lnchub/

Genes (100):
- LHX3 (LIM homeobox 3)
- RPLP2 (ribosomal protein lateral stalk subunit P2)
- UQCC3 (ubiquinol-cytochrome c reductase complex assembly factor 3)
- NENF (neudesin neurotrophic factor)
- TRAF2 (TNF receptor associated factor 2)
- CCS (copper chaperone for superoxide dismutase)
- SLX9 (SLX9 ribosome biogenesis factor)
- CCDC142 (coiled-coil domain containing 142)
- ANTKMT (adenine nucleotide translocase lysine methyltransferase)
- PTTG2 (pituitary tumor-transforming 2)
- GHRH (growth hormone releasing hormone)
- RPS9 (ribosomal protein S9)
- ADIG (adipogenin)
- MRPL28 (mitochondrial ribosomal protein L28)
- NDUFB10 (NADH:ubiquinone oxidoreductase subunit B10)
- STPG3 (sperm-tail PG-rich repeat containing 3)
- CACNA1B (calcium voltage-gated channel subunit alpha1 B)
- MRPL53 (mitochondrial ribosomal protein L53)
- TEX53 (testis expressed 53)
- ETFB (electron transfer flavoprotein subunit beta)
- LRCOL1 (leucine rich colipase like 1)
- SAC3D1 (SAC3 domain containing 1)
- MBD3L3 (methyl-CpG binding domain protein 3 like 3)
- RPL35 (ribosomal protein L35)
- IZUMO4 (IZUMO family member 4)
- APOC1 (apolipoprotein C1)
- RPS21 (ribosomal protein S21)
- ZNF784 (zinc finger protein 784)
- TNFRSF4 (TNF receptor superfamily member 4)
- MBD3L4 (methyl-CpG binding domain protein 3 like 4)
- HAGHL (hydroxyacylglutathione hydrolase like)
- TRPM5 (transient receptor potential cation channel subfamily M member 5)
- TAMALIN (trafficking regulator and scaffold protein tamalin)
- BRICD5 (BRICHOS domain containing 5)
- KREMEN2 (kringle containing transmembrane protein 2)
- PAXX (PAXX non-homologous end joining factor)
- LKAAEAR1 (LKAAEAR motif containing 1)
- RDM1 (RAD52 motif containing 1)
- FBXL15 (F-box and leucine rich repeat protein 15)
- PMVK (phosphomevalonate kinase)
- EXOC3L4 (exocyst complex component 3 like 4)
- CDC26 (cell division cycle 26)
- TAS1R3 (taste 1 receptor member 3)
- TP53AIP1 (tumor protein p53 regulated apoptosis inducing protein 1)
- ALG1L1P (ALG1 like 1, pseudogene)
- RAD9A (RAD9 checkpoint clamp component A)
- NTHL1 (nth like DNA glycosylase 1)
- MRPL27 (mitochondrial ribosomal protein L27)
- ARL16 (ARF like GTPase 16)
- QTGAL (queuosine-tRNA galactosyltransferase)
- HINT2 (histidine triad nucleotide binding protein 2)
- CACNA1F (calcium voltage-gated channel subunit alpha1 F)
- MBD3L2 (methyl-CpG binding domain protein 3 like 2)
- CARD9 (caspase recruitment domain family member 9)
- PSMG3 (proteasome assembly chaperone 3)
- MGMT (O-6-methylguanine-DNA methyltransferase)
- ZBTB48 (zinc finger and BTB domain containing 48)
- CDH23 (cadherin related 23)
- ATP5ME (ATP synthase membrane subunit e)
- MYL5 (myosin light chain 5)
- TMEM270 (transmembrane protein 270)
- RPS19 (ribosomal protein S19)
- MBD3L2B (methyl-CpG binding domain protein 3 like 2B)
- TLR9 (toll like receptor 9)
- MMAB (metabolism of cobalamin associated B)
- SPIC (Spi-C transcription factor)
- LBHD1 (LBH domain containing 1)
- NRTN (neurturin)
- OVOL3 (ovo like zinc finger 3)
- CCDC28B (coiled-coil domain containing 28B)
- PTGIR (prostaglandin I2 receptor)
- CBY2 (chibby family member 2)
- RPL36 (ribosomal protein L36)
- XTBD1 (XRN2 binding domain containing 1)
- LSMEM2 (leucine rich single-pass membrane protein 2)
- MBD3L5 (methyl-CpG binding domain protein 3 like 5)
- HRAS (HRas proto-oncogene, GTPase)
- SLC18A3 (solute carrier family 18 member A3)
- MAFA (MAF bZIP transcription factor A)
- SLC33A2 (solute carrier family 33 member 2)
- CRIP3 (cysteine rich protein 3)
- MRPL23 (mitochondrial ribosomal protein L23)
- CALML6 (calmodulin like 6)
- AARSD1 (alanyl-tRNA synthetase domain containing 1)
- MCMDC2 (minichromosome maintenance domain containing 2)
- SURF2 (surfeit 2)
- DNLZ (DNL-type zinc finger)
- RHBDL1 (rhomboid like 1)
- SMIM10L1 (small integral membrane protein 10 like 1)
- SMIM1 (small integral membrane protein 1 (Vel blood group))
- WNT10B (Wnt family member 10B)
- LAMTOR4 (late endosomal/lysosomal adaptor, MAPK and MTOR activator 4)
- OR14A16 (olfactory receptor family 14 subfamily A member 16)
- PTGES3L-AARSD1 (PTGES3L-AARSD1 readthrough)
- NDUFS6 (NADH:ubiquinone oxidoreductase subunit S6)
- SPRN (shadow of prion protein)
- NDUFAF8 (NADH:ubiquinone oxidoreductase complex assembly factor 8)
- ZNF593 (zinc finger protein 593)
- PDE6C (phosphodiesterase 6C)
- TBC1D22A (TBC1 domain family member 22A)
